Organism: Homo sapiens
Source: miEAA, miRWalk GO mature

microRNAs (2):
- hsa-miR-331-3p
- hsa-miR-101-3p

microRNA set: GO0007288 sperm axoneme assembly
